Organism: Mus musculus
Source: miEAA, miRTarBase mature

microRNAs (13):
mmu-miR-10a-5p, mmu-miR-10b-5p, mmu-miR-149-5p, mmu-miR-1953, mmu-miR-298-5p, mmu-miR-3057-3p, mmu-miR-3082-5p, mmu-miR-3090-3p, mmu-miR-3100-5p, mmu-miR-384-3p, mmu-miR-425-5p, mmu-miR-450b-3p, mmu-miR-5113

microRNA set: Crkl
